PD145351
Homo sapiens, Probes & Drugs

Targets (4):
- BRD4 (bromodomain containing 4): biochemical pActivity 5.43
- BRD9 (bromodomain containing 9): biochemical pActivity 5.85
- CECR2 (CECR2 histone acetyl-lysine reader): biochemical pActivity 5.32
- TAF1 (TATA-box binding protein associated factor 1): biochemical pActivity 6.17
